Organism: Homo sapiens
Source: Harmonizome dataset GO Molecular Function Annotations 2025
Set type: molecular function
Association: gene-molecular function associations from curated gene annotations
Measurement: association by literature curation

Genes (8):
ADAD1 ADAD2 ADAR ADARB1 ADARB2 ADAT1 ADAT2 ADAT3

Set: tRNA-specific adenosine deaminase activity
Catalysis of the reaction: adenosine + H2O = inosine + NH3, in a tRNA molecule. (Gene Ontology, GO_0008251)
Link: http://amigo.geneontology.org/amigo/term/GO:0008251
